CUX1 (cut like homeobox 1)
Homo sapiens, ChEA3 tissue library, colon

Content: genes co-expressed with the factor in samples of this tissue

Co-expressed genes (300):
BBS1, RP11-77K12.1, DCAF6, C1orf210, CAAP1, OXNAD1, RP11-20I23.3, PLPBP, ABHD14B, RSBN1L, NDUFA7, ATAT1, COMMD7, C9orf152, NDUFC2-KCTD14, ZNF606, ZNF226, ABCC11, SLC29A3, RP11-244H3.4, DCAKD, MARCHF3, PRR15L, LRRC24, PLPP6,
AC011513.3, TMSB4XP4, AUP1, F8A3, RP11-80H5.5, UBE2L5, PIK3R2, RP5-874C20.8, CCL15-CCL14, TRIP4, GALT, PPDPF, OGDH, PCTP, STAM2, TMED5, GSS, AC104532.2, PIN1, CCDC159, MRPL43, BOLA3, ZNRF2, CHMP6, POLR2I,
RP11-849H4.2, RP11-561C5.4, OST4, RP4-613B23.5, NPHP3-ACAD11, SLC35A4, NUDT16L2P, RETREG3, PEX14, COG1, ZNF282, PIP4K2C, IQSEC2, GAL3ST2, PRSS3, ZNF576, MRPL34, C19orf53, DNAJC15, COPE, REEP4, C14orf119, BORCS8-MEF2B, SYNJ2BP-COX16, MCEE,
ATP23, ZFP64, B3GNT8, FSAF1, ATOH1, RNF5, ZNF706, ATP5PF, TMEM143, GOLGA7, DR1, NOL7, ETFRF1, EMC4, RP11-371E8.4, FARS2, OTUB1, METAP1, ECD, POMK, FOLR2, MFSD8, RP11-26J3.4, ANKMY1, SPA17,
RNPC3, ATF1, SPIDR, DTNBP1, CAMTA1, GRHL2, SQOR, DPY19L2P3, BLOC1S4, GARIN5A, AC241585.1, TENT2, DDX20, TMEM98, MIF4GD, RP11-255H23.2, ZNF507, ZNF691, TMEM69, YIPF2, BRK1, SUCLG1, BFAR, LXN, CXCL14,
LAMTOR1, PEX16, RNF146, BRME1, PDSS2, ADGRF3, TMEM230, CYTH1, WASH3P, RAB2A, NBR2, RPH3AL, DSCAML1, CDPF1, TPP1, HOXA3, SH3BGRL3, STX5, SUPT3H, RP11-196G11.1, ATP6AP1, SNURF, PARP3, RANBP3, FKBP2,
RP11-404P21.8, RP1-169K13.3, GTF2E1, C8orf82, AC004980.7, ABHD8, TCHP, TAPBP, CDK2AP2, C20orf96, B3GNT6, NDUFA12, PMF1-BGLAP, PSMD10, GPR160, LGALS3, ZNF232, ISCA1, ORC3, ZCCHC10, NMNAT3, NDUFA3, PKN2, KXD1, SGSM3,
SNAPC2, FLYWCH2, PIN4, COX6C, MRFAP1L1, TMEM217, ATXN1, ANG, CTC-487M23.8, OLFML3, ANO7L1, AIFM2, PIAS1, EIF2B1, CCDC92B, ABHD13, COPS5, GPR35, TMLHE, CCNT2, NXPE4, NRF1, SPIB, AL358852.1, SLC39A11,
MAP1LC3A, MTRR, INTS4, SIDT1, GNG5, CH507-9B2.1, TSLIG1, NELFE, GTF3C5, DNAJC17, POU4F2, AK8, PTPDC1, SOX30, ATP5MF, ZNF346, TMEM72, PRXL2B, HECTD2, RPP25L, CYP39A1, BTD, TBC1D31, ZNF767P, HAUS7,
NAA16, ZNF687, PDCL3, TTLL4, ZBTB7C, GATB, RBX1, MKRN2OS, C1orf52, MANSC1, TBC1D10A, CST3, H2BC7, C10orf95, DND1P1, DAD1, COA4, DHX16, TCN2, TMEM134, DHRS4, NDUFB6, METTL14, ITM2C, PRMT2,
SIRT7, C19orf67, CASZ1, PFN1, RAD23A, TMEM171, EXOSC3, GPR34, CDADC1, PPP1R7, CEACAM1, OSGIN1, PRKAR1B, ALDH2, YIPF5, ZNHIT6, UBA5, MAT2B, CCDC7, TTC33, MTG1, SDAD1, CAPN13, SMIM19, ZFPL1,
XRCC1, DDX49, SPRTN, TOP3A, SOCS4, UFM1, ZFR, JOSD2, SMIM15, ZNF577, CISD1, ATP5MJ, NDUFB10, USP30, PBDC1, DEPTOR, BIN3, LONRF3, GLOD5, ZP3, SLC75A1, FXYD1, PHGR1, SNU13, PIGF
